Organism: Rattus norvegicus
Source: Rat Genome Database Pathway Ontology annotations
Evidence codes: ISO sequence orthology

Genes annotated directly: ISO from SMPDB (26):
- Gcat (glycine C-acetyltransferase)
- Shmt1 (serine hydroxymethyltransferase 1)
- Sardh (sarcosine dehydrogenase)
- Gatm (glycine amidinotransferase)
- Sars1 (seryl-tRNA synthetase 1)
- Cbs (cystathionine beta synthase)
- Psat1 (phosphoserine aminotransferase 1)
- Aldh2 (aldehyde dehydrogenase 2 family member)
- Glyctk (glycerate kinase)
- Maoa (monoamine oxidase A)
- Agxt (alanine--glyoxylate aminotransferase)
- Cth (cystathionine gamma-lyase)
- Bhmt (betaine-homocysteine S-methyltransferase)
- Amt (aminomethyltransferase)
- Gars1 (glycyl-tRNA synthetase 1)
- Gldc (glycine decarboxylase)
- Shmt2 (serine hydroxymethyltransferase 2)
- Psph (phosphoserine phosphatase)
- Alas1 (5'-aminolevulinate synthase 1)
- Gamt (guanidinoacetate N-methyltransferase)
- Sds (serine dehydratase)
- Phgdh (phosphoglycerate dehydrogenase)
- Srr (serine racemase)
- Gnmt (glycine N-methyltransferase)
- Dmgdh (dimethylglycine dehydrogenase)
- Dld (dihydrolipoamide dehydrogenase)

Pathway: dihydropyrimidine dehydrogenase deficiency pathway
An autosomal recessive disorder resulting from alterations in pyrimidine degradation pathway due to mutations in dihydropyrimidine gene (DPYD). DPYD catalyzes the initial and rate-limiting step in pyrimidine bases (uracil and thymine) catabolism.
Identifier: PW:0002210
Parent terms: is a inborn error of purine-pyrimidine metabolism pathway
